Organism: Arabidopsis thaliana
Source: Gene Ontology annotations
Aspect: molecular function
Evidence codes: IDA direct assay

Genes annotated directly (1):
- AARE (acylaminoacyl-peptidase-like protein): enables, IDA PMID:12966075

GO term: serine-type aminopeptidase activity
Catalysis of the hydrolysis of a single N-terminal amino acid residue from a polypeptide chain by a catalytic mechanism that involves a catalytic triad consisting of a serine nucleophile that is activated by a proton relay involving an acidic residue (e.g. aspartate or glutamate) and a basic residue (usually histidine).
Identifier: GO:0070009
Parent terms: is a aminopeptidase activity; is a serine-type exopeptidase activity
